Organism: Gallus gallus
Source: Gene Ontology annotations
Aspect: molecular function
Evidence codes: IBA biological aspect of ancestor; IEA electronic annotation

Genes annotated directly (4):
- CLN8 (ceroid-lipofuscinosis, neuronal 8): enables, IBA; IEA
- PLTP (phospholipid transfer protein): enables, IEA
- CERT1: enables, IEA
- VDAC2 (voltage dependent anion channel 2): enables, IEA

Further genes annotated to more specific terms (4):
CPTP EPDR1 PLA2G4A RTN4R

GO term: ceramide binding
Binding to a ceramide, a class of lipids composed of sphingosine linked to a fatty acid. Ceramides are a major component of cell membranes.
Identifier: GO:0097001
Parent terms: is a sphingolipid binding
Child terms with annotated genes: ganglioside binding (2); ceramide 1-phosphate binding (2)
